# Mesangial Cell (id:417)

Organism: Homo sapiens
Source: Enrichr library HuBMAP ASCT plus B augmented w RNAseq Coexpression
Set type: marker genes of a cell type
Resource: https://hubmapconsortium.github.io/ccf-asct-reporter/

Genes (102):
- ABCA8 (ATP binding cassette subfamily A member 8)
- ACTA2 (actin alpha 2, smooth muscle)
- ADAM33 (ADAM metallopeptidase domain 33)
- ADAMTS12 (ADAM metallopeptidase with thrombospondin type 1 motif 12)
- ADAMTS2 (ADAM metallopeptidase with thrombospondin type 1 motif 2)
- ADAMTS5 (ADAM metallopeptidase with thrombospondin type 1 motif 5)
- ADAMTSL1 (ADAMTS like 1)
- ADGRL2 (adhesion G protein-coupled receptor L2)
- ADGRL4 (adhesion G protein-coupled receptor L4)
- ANGPTL2 (angiopoietin like 2)
- ANTXR1 (ANTXR cell adhesion molecule 1)
- ASPN (asporin)
- BGN (biglycan)
- BOC (BOC cell adhesion associated, oncogene regulated)
- C1QTNF5 (C1q and TNF related 5)
- C1R (complement C1r)
- C1S (complement C1s)
- CACNA2D1 (calcium voltage-gated channel auxiliary subunit alpha2delta 1)
- CALD1 (caldesmon 1)
- CCDC80 (coiled-coil domain containing 80)
- CDH11 (cadherin 11)
- COL12A1 (collagen type XII alpha 1 chain)
- COL14A1 (collagen type XIV alpha 1 chain)
- COL15A1 (collagen type XV alpha 1 chain)
- COL16A1 (collagen type XVI alpha 1 chain)
- COL1A1 (collagen type I alpha 1 chain)
- COL1A2 (collagen type I alpha 2 chain)
- COL3A1 (collagen type III alpha 1 chain)
- COL4A1 (collagen type IV alpha 1 chain)
- COL4A2 (collagen type IV alpha 2 chain)
- COL5A1 (collagen type V alpha 1 chain)
- COL5A2 (collagen type V alpha 2 chain)
- COL6A3 (collagen type VI alpha 3 chain)
- CRYAB (crystallin alpha B)
- CXCL12 (C-X-C motif chemokine ligand 12)
- DAAM2 (dishevelled associated activator of morphogenesis 2)
- DCN (decorin)
- DDR2 (discoidin domain receptor tyrosine kinase 2)
- DKK3 (dickkopf Wnt signaling pathway inhibitor 3)
- DPT (dermatopontin)
- ECM2 (extracellular matrix protein 2)
- EDIL3 (EGF like and discoidin domains 3)
- EDNRA (endothelin receptor type A)
- ELN (elastin)
- FAM13C (family with sequence similarity 13 member C)
- FAT4 (FAT atypical cadherin 4)
- FBN1 (fibrillin 1)
- FBXL7 (F-box and leucine rich repeat protein 7)
- FIBIN (fin bud initiation factor homolog)
- FMOD (fibromodulin)
- FNDC1 (fibronectin type III domain containing 1)
- FRZB (frizzled related protein)
- FSTL1 (follistatin like 1)
- GJA1 (gap junction protein alpha 1)
- IGFBP5 (insulin like growth factor binding protein 5)
- ISLR (immunoglobulin superfamily containing leucine rich repeat)
- ITGA8 (integrin subunit alpha 8)
- LAMA2 (laminin subunit alpha 2)
- LAMA4 (laminin subunit alpha 4)
- LDB2 (LIM domain binding 2)
- LMOD1 (leiomodin 1)
- LUM (lumican)
- MEDAG (mesenteric estrogen dependent adipogenesis)
- MFAP4 (microfibril associated protein 4)
- MMP2 (matrix metallopeptidase 2)
- MRGPRF (MAS related GPR family member F)
- MXRA5 (matrix remodeling associated 5)
- MYOCD (myocardin)
- NID2 (nidogen 2)
- NTM (neurotrimin)
- OLFML3 (olfactomedin like 3)
- PAMR1 (peptidase domain containing associated with muscle regeneration 1)
- PCDH18 (protocadherin 18)
- PDGFRA (platelet derived growth factor receptor alpha)
- PDGFRB (platelet derived growth factor receptor beta)
- PDZRN3 (PDZ domain containing ring finger 3)
- PIEZO2 (piezo type mechanosensitive ion channel component 2)
- PLPP3 (phospholipid phosphatase 3)
- PODN (podocan)
- POSTN (periostin)
- PRICKLE2 (prickle planar cell polarity protein 2)
- PRKG1 (protein kinase cGMP-dependent 1)
- PRRX1 (paired related homeobox 1)
- PTN (pleiotrophin)
- RASL12 (RAS like family 12)
- RBMS3 (RNA binding motif single stranded interacting protein 3)
- ROBO1 (roundabout guidance receptor 1)
- RUNX1T1 (RUNX1 partner transcriptional co-repressor 1)
- SEMA5A (semaphorin 5A)
- SEMA6D (semaphorin 6D)
- SGCD (sarcoglycan delta)
- SLIT2 (slit guidance ligand 2)
- SLIT3 (slit guidance ligand 3)
- SULF1 (sulfatase 1)
- SVEP1 (sushi, von Willebrand factor type A, EGF and pentraxin domain containing 1)
- SYNPO2 (synaptopodin 2)
- TEK (TEK receptor tyrosine kinase)
- THBS2 (thrombospondin 2)
- THY1 (Thy-1 cell surface antigen)
- TIMP3 (TIMP metallopeptidase inhibitor 3)
- TMEM47 (transmembrane protein 47)
- ZNF423 (zinc finger protein 423)
